# delta(3)-delta(2)-enoyl-CoA isomerase activity (GO:0004165)

Organism: Mus musculus
Source: miEAA, GO Annotations indirect mature

microRNAs (22):
mmu-miR-669a-5p, mmu-miR-669f-3p, mmu-miR-3470b, mmu-miR-466k, mmu-miR-466i-3p, mmu-miR-466d-5p, mmu-miR-124-3p, mmu-miR-669f-5p, mmu-miR-335-3p, mmu-miR-466n-5p, mmu-miR-1896, mmu-miR-669p-5p, mmu-miR-3087-3p, mmu-miR-376c-3p, mmu-miR-466l-5p, mmu-miR-362-3p, mmu-miR-669l-5p, mmu-miR-467f, mmu-miR-329-3p, mmu-miR-331-3p, mmu-miR-466i-5p, mmu-miR-466f-3p
